Organism: Homo sapiens
Source: Enrichr library Rummagene signatures
Set type: gene sets mined from supplementary tables of open-access papers
Resource: https://rummagene.com/

Labelled up (370):
LTO1, DDHD1, MAN1A1, IL6ST, KLF10, ZNF853, ZSWIM6, QSER1, JMJD1C, KLF3, ZNF407, DYNC1H1, CHD9, FNIP1, ZFP36L1, CDH26, GPR132, CDC42BPA, SKIL, ZBED4, PSD4, RASGRP2, IKZF3, NINJ1, ELAPOR2,
TAB2, ABCD3, ZNF276, RBMX, WRN, EPHA4, NLGN3, CREBBP, CBL, GATAD2B, MYO1C, MBP, DOK3, ZNF704, LRCH1, PSMG4, ARHGAP27, MIS18BP1, RBBP6, GP5, NOS3, ERLEC1, REEP5, ARID2, SRMS,
INPP5F, AGO3, ZNF641, PITPNB, ACER3, MED13L, SLC3A2, BOD1L1, SLCO4C1, RUMY3, PRRC2C, ADAMTS10, NFATC2, GRAP, PPP1R9A, ZMYND11, LNX2, SLC35F2, RHOF, CREBZF, ARF4, TMEM248, SEMA3G, SLX4, ARIH2,
CACUL1, ETV3, SPRED2, XIRP2, ILKAP, SPEN, TSC22D3, GPA33, LPAR2, SH3TC1, ARHGAP21, MMP14, MBNL2, TASOR2, SP7, EEIG2, CBFB, IER5, SFPQ, GPR75, NFATC1, MAP4K4, PODXL, PIAS2, THUMPD1,
VAV1, AP5B1, LSG1, DGKH, CRISP3, GAL3ST4, SWAP70, FGR, CD82, BCR, TCERG1, UBTD1, RFX1, PDXK, KMT2C, TBL1XR1, PPP4R1, FSCN1, AHNAK, SH3BP1, SLC7A5, OLFM2, NUDT14, ARFIP2, MICAL2,
TMEM170B, XPC, SLC30A7, NCOR2, PHTF2, MAPKAPK2, TNPO1, SYT15, TNRC18, FHOD1, LPCAT2, RALGDS, ZBTB46, NRP1, FMR1, MACF1, RLIM, FMNL3, SMC5, USP9X, ANKRD10, TSPAN14, PHACTR2, CCDC102A, SYT15B,
UBA5, HERC1, DENND1B, PAFAH1B1, ATAD2B, MYD88, ANKRD13D, ARFGEF3, TSEN54, RBM33, ABCD1, ECPAS, WBP1L, PAN3, KRAS, NHSL3, BTRC, BPTF, SAFB2, PIP5K1C, ITPKB, ARHGAP11A, NRARP, PTBP3, TULP4,
MOV10L1, RESF1, EPS15, PLXNA2, CLIP2, TUBAL3, SOS2, LUC7L3, SLC45A3, BHLHE40, NFAT5, CSNK1G2, XAF1, MINAR1, RNF166, KLF13, E2F4, GSK3B, DMPK, TBC1D16, PPARGC1B, DVL3, KIF20B, CREB5, BTBD7,
GP6, RUMY1, LPAR6, SLC38A1, SLC7A11, SCAF11, ELK3, GRAPL, PUM2, STK24, WNT11, SHANK3, INTS6L, SLC8A3, BAZ1A, CHKA, TSPAN18, NIPBL, ZC3HAV1, EWSR1, RUMY2, KIFC3, TBKBP1, SNX30, KCND1,
RASL10A, PPP6R3, GMPR, SPRED1, TXNRD1, ITGAV, IFFO2, ANKMY1, DYNLT5, TRIM38, PLXNA4, KMT2D, ITGA5, MAP3K8, MICAL3, INSIG1, INAFM2, PLEKHA7, FHL3, PHTF1, NEK6, SMAD3, LMBR1, MIDEAS, ASH1L,
TMEM40, TSPOAP1, ARFGEF1, KDM2B, JAG2, GRB10, SH2D3C, PTGS2, TMEM91, SLC27A6, LYN, HIPK3, DIPK2A, SPIN4, NHSL1, FUBP1, FNDC3B, ALDH9A1, ITSN2, SLC16A5, IL16, SOCS4, ANKRD11, SDC4, ATP13A3,
REST, TET3, TLK1, PDE7A, GPR35, RNF44, DNASE2, CHD2, CMIP, CPEB3, TMX4, STYK1, KAZALD1, DENND5A, IFNGR2, PCM1, SEMA4D, AURKA, CPAP, RAPGEF3, SYK, INPPL1, ITCH, BCL2L11, CFLAR,
LIN54, RASSF3, STX1A, SP2, ZNF653, LRP5, CMTM3, OTUD3, NECTIN2, SUSD1, WAC, STARD4, RNF103, MOB1B, CFAP161, LIMK2, EHD1, IL18RAP, ERF, NARF, SMG1, HIP1R, WSB1, MTERF2, SEPTIN9,
EP300, TOR4A, CCAR2, ARID5A, JADE3, SACS, FAM110A, NLRP3, AMPD2, NOM1, KCMF1, LEMD3, NLRP1, RUMY4, ADGRG1, ZBTB4, MED14, RRM2B, MINDY1, RAB2A, FYTTD1, HELZ2, GRK5, AMOTL1, LRRK1,
SLC71A2, RHOH, HECTD1, RBMS1, P2RX5, SH3GL1, PDE4A, CCDC93, EP400, POLG2, CENPF, SFMBT1, KIAA1958, YWHAZ, EPB41L4A, INO80D, IDS, ELK4, MAP1S, RICTOR

Gene set: PMC7746233-elife-61405-fig6-data1.xlsx-Fig6D Unique Up-Cluster Str
Study: PMC7746233
